Organism: Homo sapiens
Source: Harmonizome dataset GeneSigDB Published Gene Signatures
Set type: PubMedID
Association: gene-PubMedID associations by PubMedID of publication reporting gene signature
Measurement: association by data aggregation

Genes (24):
APOE, APOL3, BTN2A1, C1QB, CD7, CYB5R3, CYP11B1, DGAT1, EMCN, GIMAP6, GLS, GLUL, GRHL2, HLA-DPA1, HLA-DPB1, HLA-DRA, HLA-DRB1, HRC, KTN1, PAH, PLAGL1, SLC25A24, SUSD6, TGFBR2

Set: 17234769-TableS5b
Study: PMID:17234769
Link: http://genesigdb.org/genesigdb/signaturedetail.jsp?signatureId=17234769-TableS5b
